# synovium

Organism: Homo sapiens
Source: Harmonizome dataset TISSUES Curated Tissue Protein Expression Evidence Scores
Set type: tissue
Association: protein-tissue associations by integrating evidence from manual literature curation
Measurement: association by literature curation

The dense connective-tissue membrane that secretes synovial fluid and that lines the ligamentous surfaces of articular capsules, tendon sheaths where free movement is necessary, and bursae. (BRENDA Tissue and Enzyme Source Ontology, BTO_0001823)

Genes (201):
PANK3, FCGR3A, CELF2, SS18, EFEMP2, CRLF3, ARID4B, HTATIP2, TAP2, DCAF8, SSX2, SMPDL3A, DDOST, ALKBH1, GPR132, MAP7D3, HDHD2, PLA2G2A, PPP1R18, ENTPD1, TIMP2, PKN1, ZNF773, BZW1, EI24,
RPS20, HOMER1, MEDAG, MALL, FKBP11, HNRNPL, PEX6, LAG3, SPECC1L, IDH3B, SLC66A3, POLR1F, PNOC, HOXC9, LILRB5, MLLT3, CR2, TENT5A, FCRLB, EFEMP1, WDR81, ADGRE5, PLEKHA7, HYAL2, RBM4,
MEI1, CARD9, HINFP, CCND3, MMP1, RHBDF2, DDX49, PATL1, BTN3A1, MRPL20, SCAMP5, MARCO, VPS37A, PDHX, AMPD3, CENPL, PPP1CB, FAAP20, SHC1, IKZF5, ACAN, ZNF770, HOXC6, BMP2K, NCK1,
ITGB2, BANK1, SLC12A9, CERT1, FKBP7, PCOLCE2, VNN2, SPPL2A, FBXO44, DPP7, SSX2B, SS18L1, PRDM8, PPP1R8, TM6SF1, PAPLN, SELENBP1, MBTD1, ANP32A, DIP2B, MESD, ZNF385B, UNC13D, NFYC, PRSS36,
KYNU, NMNAT1, MMP3, APOBEC3G, MCFD2, NACA3P, SPG21, PPP1CA, TBC1D10A, ZNF185, ANTXR2, RGS12, CYBRD1, PIK3AP1, MTFMT, FSTL1, PRG4, SLC22A20P, P4HB, EED, DOCK11, RDH11, CCR3, CDK5RAP3, MMP13,
MMP19, CTSC, AKT1S1, RIPK2, IL6ST, UBXN11, EIF3CL, CHMP3, CCN4, STAT5A, GALNT5, RAB1B, OLR1, PCBP2, NCF1C, VOPP1, BEST1, CHMP6, KDELR3, NACA, SLC15A3, CXCL16, SYNE3, CD28, HLA-DRB4,
RMC1, VTA1, AOAH, CST3, ZFYVE19, TCTN2, VIT, CTSS, NCF1, TREM1, NBN, ARRDC2, YIPF1, FGGY, NR2C2AP, RNF166, RNF114, FNTA, PUM3, SSX1, ZNF221, CSF2RA, TIMP1, ECM1, CRTAC1,
DMGDH, IFIT1, S100A4, CD74, RAD52, NSUN5P2, ALDH2, PTGS2, CISD2, EIF3M, EIF3C, PTPRC, CLCN7, SLAMF7, CNBP, ATP5MJ, RBM14, TIMD4, DTNB, THBS4, TRIM62, ICA1, SERPINA1, RPS6KA4, USB1,
NBL1
